Transcription factor: lsy-2 (Zinc finger protein lsy-2)
Species: Caenorhabditis elegans
Database: TransmiR v3, ChIP-seq

Level 1: binding at a predicted promoter (94):
- cel-mir-1
- cel-mir-1018
- cel-mir-1819
- cel-mir-1824
- cel-mir-1828
- cel-mir-1829a
- cel-mir-1829b
- cel-mir-1830
- cel-mir-1832a
- cel-mir-2
- cel-mir-2207
- cel-mir-2211
- cel-mir-2212
- cel-mir-2216
- cel-mir-2218a
- cel-mir-2220
- cel-mir-2221
- cel-mir-230
- cel-mir-231
- cel-mir-235
- cel-mir-239a
- cel-mir-243
- cel-mir-245
- cel-mir-246
- cel-mir-249
- cel-mir-250
- cel-mir-254
- cel-mir-269
- cel-mir-272
- cel-mir-2953
- cel-mir-34
- cel-mir-35
- cel-mir-354
- cel-mir-356a
- cel-mir-356b
- cel-mir-36
- cel-mir-37
- cel-mir-38
- cel-mir-39
- cel-mir-40
- cel-mir-41
- cel-mir-45
- cel-mir-4807
- cel-mir-4808
- cel-mir-4809
- cel-mir-4810a
- cel-mir-4810b
- cel-mir-4813
- cel-mir-4920
- cel-mir-4921
- cel-mir-4923a
- cel-mir-4923b
- cel-mir-4924
- cel-mir-4925
- cel-mir-4927
- cel-mir-4929
- cel-mir-4932
- cel-mir-4933
- cel-mir-4936
- cel-mir-4938
- cel-mir-50
- cel-mir-52
- cel-mir-53
- cel-mir-5546
- cel-mir-5549
- cel-mir-5550
- cel-mir-5595
- cel-mir-58a
- cel-mir-60
- cel-mir-61
- cel-mir-71
- cel-mir-73
- cel-mir-74
- cel-mir-79
- cel-mir-790
- cel-mir-799
- cel-mir-80
- cel-mir-800
- cel-mir-8186-1
- cel-mir-8190
- cel-mir-8192
- cel-mir-8197
- cel-mir-82
- cel-mir-8200
- cel-mir-8205
- cel-mir-8206
- cel-mir-8207
- cel-mir-8209
- cel-mir-8210
- cel-mir-8211
- cel-mir-8212
- cel-mir-84
- cel-mir-86
- cel-mir-87

Level 2: binding at a promoter supported by high-throughput data (20):
cel-mir-47, cel-mir-5551, cel-mir-8186-2, cel-mir-392, cel-mir-228, cel-mir-64, cel-mir-51, cel-mir-229, cel-let-7, cel-mir-54, cel-mir-4934, cel-mir-55, cel-mir-65, cel-mir-66, cel-mir-2215, cel-mir-56, cel-mir-232, cel-mir-59, cel-mir-5547, cel-mir-2213
